Organism: Homo sapiens
Source: Enrichr library ProteomicsDB 2020
Set type: proteins with high abundance in a cell line or tissue by mass spectrometry
Resource: https://www.proteomicsdb.org/

Genes (444):
EPS8L3, ARHGEF5, CHCHD2, GOLIM4, SULT1A3, NQO1, WASH6P, ALDOC, AVL9, MAPRE3, AP3S2, GPATCH2, PTRHD1, TSC22D1, ST14, FBXL6, FAT1, DSTN, DHX32, ARFIP1, RIN1, FAAP100, SACK1F, RIPK3, ANKRD10,
ASRGL1, MZT1, NEK3, ALDOA, HNF4A, TBC1D2, STBD1, SLC37A4, RAB22A, MAPDA, SLC35E1, RALGAPA2, FABP1, ZNF703, ACAA1, STARD13, PHYH, PFKFB2, ENTPD5, PAK1, FITM2, PFKFB3, SELENBP1, AGR2, EIF6,
IVD, REEP4, IDH2, AIMP1, COX16, DDAH1, CPT1A, PDSS1, PRR15L, DHRS3, MYO5B, CA12, OSBPL7, PPP1R14C, CAPN5, TCEA3, GSTK1, CMTM4, TM9SF2, TMEM38B, SLC44A1, ACSS1, CKMT1B, KLC4, PXMP4,
FBXO11, BCOR, MRPL33, TSPAN8, LIAS, MBOAT1, RILP, TBX3, PANK1, ALDH2, KRTCAP3, GLB1L2, SLC27A2, XPO5, FPGT, PCSK9, COX19, CHCHD10, ACSS2, PRDX5, FAM168A, MICALL2, CA9, GALNT4, SLC35B3,
ALG9, TRIM29, KLF5, PPIP5K1, AHCY, GGH, AZGP1, EPC1, PRR15, SIRT6, QPCT, SFT2D3, HMGCS2, ERMP1, TPPP3, HDHD3, SLC9A8, LSR, PLCD3, MYO1D, FCHO2, CDC50B, GPX2, SPHK2, NIPA1,
NDUFAF6, TST, ETHE1, UQCRC1, TRIM2, MPP7, SIAE, ADAT1, PPP1R13B, AKAP1, ADAM15, LRRC57, RBM47, TCF7L2, GPD1L, STAP2, ATP8B1, REST, GDPGP1, ATP13A3, EHHADH, CYC1, BTD, RBKS, DTX2,
PTPRK, EPHB2, CDK8, AGMAT, CUL7, PLEK2, NHSL3, MPC2, ZBTB2, HEPH, TRERF1, TTC9C, TPD52, SLIRP, MARK2, MELK, PPP2R5D, ABHD6, ARHGEF10L, JMJD7, SPR, YWHAB, ERP44, ADI1, PTRH1,
SENP6, PCK1, EFNB2, TXN, CNPY3, PM20D2, CLDN4, RGL2, S100P, BCL2L15, TMED4, UFSP2, YY1AP1, TBL1XR1, AHDC1, ST3GAL4, SDCBP2, KIF16B, FAAH, GDPD3, FABP3, CMPK1, COXFA4L3, ELF3, SIK2,
DLG1, GIPC2, GGCT, GRHL2, NDEL1, FABP5, PLS1, TMEM135, PHF21A, ACSM3, SCIN, FUT4, MYCBP, TNRC18, EIF4EBP2, CXADR, LARP6, FCER1G, ATP1B1, LZTFL1, CBFA2T2, MUC1, HSD11B2, SLCO4A1, ESRRA,
HSDL2, AKR1D1, BROX, TJP3, FBXO45, FHIP1B, PEX26, CTTN, S100A6, HNMT, ATP12A, WDR45B, PARP4, ZNRF2, POF1B, DLD, NDRG2, MANSC1, FERMT1, ASL, CISD3, ARHGAP32, CES2, MAD2L1BP, KDM6A,
PEX6, EPCAM, FKBP1A, CBR3, CSPP1, NAPRT, BPNT1, ERCC5, REPS2, SFXN5, MGAT4B, CBR1, NEDD4, PCMTD1, MYO7B, COX5B, FNTB, TTC38, C6orf120, TSPAN1, ZDHHC3, TACC2, CDS1, SEMA3C, ITGB6,
TYW1, TMEM68, CDH1, TMEM128, RAD51AP1, GALNT12, CSTB, CAMSAP3, NDRG1, ENTPD6, LAD1, ACAA2, FBXW9, MLXIP, FMN1, RAB2A, GTPBP10, LPIN3, PPP1R1B, REPIN1, THEM6, SLC35B2, CMBL, GOT1, SEMA4B,
ARHGEF40, TM9SF4, USP40, CNNM4, CHMP4C, C6orf132, HLCS, TRMT13, DBI, SORD, IFT46, CDH17, TPCN1, CGREF1, ME1, PHF12, SREBF2, DNM2, USP54, PCCB, CAT, UCHL3, RSBN1L, TTC21B, ACSL5,
UBR2, OPLAH, ITGB8, SIRAL1, KIAA1586, PFKFB4, STEAP2, MPZL2, CEACAM5, ECM1, CROCC, TXNDC17, ICA1, ACOT11, EIF5A2, DDC, KDM3A, DHRS13, NDRG3, LMO7, TRPT1, GAB1, TOMM34, ARHGEF35, TMEM168,
TEP1, UGT1A6, ACOT8, LBR, PKP3, CYB5B, PXMP2, TMEM87A, MYO1A, TMEM164, SHMT1, PEX1, TAF8, ZNF773, AKR7A3, SNX33, MYO15B, PLCB3, ADGRE5, PCDH1, CRIP1, GALM, SACK1H, LGALS3, SERPINB5,
MINK1, SDC1, COX4I1, SLC31A1, ZKSCAN1, COL17A1, HTATIP2, NEO1, DGAT1, RTN3, CKB, NAXD, LGALS4, KHK, POLI, NPEPL1, DARS2, DHRS11, TMEM120A, HSPB6, BSPRY, RPS6KA1, EXPH5, ITGA6, BARD1,
AKR1B10, LYST, FXYD3, MYH14, BKGD, MYO6, MRPL42, SLC12A2, ALDH3A1, SULT1A1, ANKRD22, PLEKHA6, GFPT1, CDC42BPG, JAG1, GPA33, KRT20, TTC12, HMGB2, NDUFAF1, ANKRD54, ZDHHC13, MOCS3, FDPS, MZT2B,
TNRC6C, MUC13, WIPF2, MVP, FRK, CRYL1, ITPA, PRSS8, UBOX5, AARS2, AKR1C2, HOOK1, PYROXD1, COA5, MCCC1, LACTB2, ZDHHC20, GIPC1, BAIAP2L1

Gene list: Colon HDC-57 PDB:201057 HDC-57 CRC65
